Gene list: Beckwith-Wiedemann syndrome
Species: Homo sapiens
Database: Enrichr library Rare Diseases AutoRIF ARCHS4 Predictions
Set type: genes associated with a disease
Resource: https://amp.pharm.mssm.edu/geneshot/

Genes (200):
ABL1, ACIN1, ACLY, ACTN4, AKT1, AMBRA1, ANAPC2, ANKRD52, AP3D1, APH1A, ARFGAP1, ARHGAP35, ARHGEF11, ATRN, ATXN1L, ATXN2L, ATXN7L3, BAG6, BLTP2, BSG, CABIN1, CAD, CALR, CARM1, CCAR2,
CDC42BPB, CERS2, CHD4, CHERP, CHPF2, CIC, CLPTM1, CLUH, CMTR1, CNOT1, CNOT3, COL18A1, CPSF7, CTDSP2, CTNNA1, DAG1, DCAF15, DDB1, DDX42, DHX38, DIDO1, DLST, DVL3, EEF2, EIF3B,
EIF4G1, ERF, EXOC7, FAM168B, FBXL19, FKBP10, FLII, FUBP3, GAA, GANAB, GATAD2A, GBF1, GCN1, GLUD1, GLYR1, GNA12, GNB1, GPR107, GTF3C1, HCFC1, HDLBP, HIRA, HNRNPL, HNRNPUL1, HTT,
HUWE1, HYOU1, IGF2R, ILF3, ILRUN, INCENP, INPPL1, INTS1, ISY1-RAB43, KDM3B, KDM5C, KHNYN, KHSRP, KLF16, LAMC1, LAMP1, LARP1, LASP1, LMNB1, LMNB2, LONP1, LRP1, LRP5, LRRC59, LSS,
MCM3AP, MGAT4B, MINK1, MLEC, MOGS, MYH9, NACC1, NAGLU, NCOR2, NDST1, NELFB, NEURL4, NFE2L1, NOMO1, NOMO2, NOP9, NUCB1, OSBP, P4HB, PACSIN2, PBX2, PCNX3, PDIA4, PHRF1, PLCG1,
PLEKHM2, PLXNB2, POLR2A, POM121, PPRC1, PRKCSH, PRPF19, PRPF8, PRR12, PRRC2A, PRRC2B, PTBP1, PTPA, PTPN23, RAB35, RAD23B, RCC2, REXO1, RRBP1, RUSF1, SBF1, SCAF1, SDF4, SEC16A, SEC61A1,
SELENON, SENP3, SEPTIN9, SF1, SKI, SLC12A4, SLC39A14, SLC39A7, SLC4A2, SMARCD1, SMG5, SMPD4, SND1, SNRNP200, SPINDOC, SRCAP, SREBF2, SRRM2, STRN4, SUPT6H, SURF4, SZRD1, TAOK2, TBC1D9B, TCF20,
TFE3, TGOLN2, TM9SF4, TMEM63B, TRAPPC10, TRIM28, TRIP12, TRRAP, TTYH3, U2AF2, UBA1, UBFD1, UBR4, UBTF, UPF1, USP19, USP5, VARS1, VAV2, VCP, WDR5, XAB2, ZC3H7B, ZDHHC5, ZNF592
